YY1_HepG2_hg19_2 (part 1 of 2)
Homo sapiens, Harmonizome dataset ENCODE Transcription Factor Binding Site Profiles

Set type: transcription factor binding site profile
Association: gene-transcription factor binding site profile associations by binding of transcription factor near transcription start site of gene in cell line
Measurement: transcription factor DNA-binding by ChIP-seq

Genes (5294):
TRMT11, EEF1AKMT2, SH3RF2, RNF139, AP1G1, DNAJC13, ZNF207, UBQLN2, GATD3, RNF169, ZNF430, MIRLET7I, PNKD, SCAF11, SEC14L1, SEPTIN11, PKN2, RAB8A, TTI2, MSANTD4, INTS9, TCEA1, CD2BP2, BRI3BP, MAK16,
C8orf44-SGK3, PPME1, RPL39, DOCK1, MRPS15, GTPBP8, ADORA2B, DNAJC27-AS1, USF1, TFAM, WNK1, CDK12, MED13L, ZBTB47, RPS24, PKIB, ADPRS, VPS33A, ACTR1A, YARS1, AGBL5, CTBP1, FANCC, TMEM41B, FPGT,
MAP4, ATP5MC1, AFTPH, ZNF547, VTRNA1-3, STAG2, ANGPTL5, MRPL30, NR0B2, CFI, TNKS2, GHITM, STARD7, MRPS22, NDUFS1, BMS1, FZD1, SNORD100, OIP5, METTL22, SLC9A3-OT1, ANXA7, SRRD, SNW1, CHKB-CPT1B,
DDX47, MRGBP, LAMTOR1, HECTD3, NUDCD3, SERBP1, H3-3A, ERO1A, OST4, RPL19, RAVER1, RBMXL1, BPHL, QTRT1, WDR90, KEAP1, MSH3, ZNF174, RCC1L, FBXL18, PIN1, ZNF92, TSSC4, NOC4L, C2CD5,
TF, SLC25A53, BLOC1S3, SNORD77, KLHL11, ATP6V0A1, PUM1, DLEU1, FAU, MRPL35, FAM120C, OTUD6B, TMEM67, TCTA, HEATR6, ZNF675, MIGA1, KPNA3, DHRS11, RBM22, SPIN3, DNAJC17, LOC100507634, IST1, SH2B1,
RRP7A, VTI1A, LAPTM4B, ZNF684, TCEA3, GAK, TOMM22, SLC39A9, COPS5, LUC7L3, PRP4K, LASP1, NLRP14, AKAP17A, H3C3, FADS2, MIR3944, BORCS8-MEF2B, UFSP2, TMED2, ERP29, CEP250, HSPB9, HSP90AB1, OTUD3,
POLB, IFTAP, WDR53, SCARNA17, SMG9, PITX1, BSDC1, TMEM50B, AIMP2, DENND10P1, DDX56, INTS14, NAPEPLD, RBKS, THOC1, RPL7, SCARB1, SUMO2, KPNA6, NDUFB5, SNX1, NUDT16L1, ALG1, PUS10, ZBTB37,
PLK4, C12orf60, CYC1, WASF2, SPG11, ZFPL1, SF3B5, MIR1281, LMTK2, PROCA1, UBA6, FLJ13224, TERF2IP, PLAG1, UQCC5, ZNF646, ERICH1, TNFAIP1, ARMC12, SLC25A33, DUSP6, CDCA3, CCDC86, COQ10B, CIDECP1,
DERL2, CDC23, PHPT1, THAP7, RIC8A, DR1, H1-4, JMJD7-PLA2G4B, DDX1, PLEKHM3, RUFY2, SUCLA2, FANCL, RMDN3, ICAM1, TEX9, TIMM9, CHDH, TMPPE, LOC644656, DEPDC5, DEXI, SNTA1, AKIRIN2, R3HDM1,
NTMT1, AP2S1, SCRT1, TK1, HAAO, DNAJC7, CD151, MRPS18C, PIAS1, GNAI3, TAF9, ZNF570, SUFU, ARFGEF2, DENND10, TMEM198B, HIF1A, CHTOP, ANAPC10, PIP4P1, HSF1, BICD1, MPC2, DDX49, UPF2,
SBF1, EEF1E1, CCL15, APPBP2, CCDC71L, CDK2AP1, ACAP3, E2F6, ADO, PRIM1, RPL27A, TMEM209, PPP4R2, EARS2, FNDC3B, FBXO28, UCKL1, SNX27, ID2, FAM76B, PPRC1, TIMM29, H4C5, GLDC, LSM7,
TMEM128, ACTMAP, BEX1, MDH1, MTCH1, ANKRD31, COPS9, LMTK1, SNORD49B, TMEM120B, RPL5, MRPS12, RDX, HMGN3, LEMD3, SPCS2, ATP5IF1, PFN2, MRPL42, SRP19, ACTR8, SRSF4, MAP3K7, MRPL48, CGN,
KDSR, H3C4, RELCH, C5orf22, GTF2E1, NCOA4, MAT2A, KMT2D, FBXO38, TIA1, FAM3A, WBP11, SUV39H1, FEM1A, SSR3, SMPD2, RBM5, SPC24, RAB11A, ATXN7L2, HNF1B, ZNF621, KAT6A, FARP1, PGS1,
SUZ12P1, KGD4, TTC8, CENPU, THRB, BUD13, AP4S1, SPEF1, ZNF362, RBMX, ING4, BOD1, IFT74, RIOK3, INTU, GPHN, RPL6, LOC100507250, NDUFA10, NDUFAF7, TK2, KIAA0753, EXTL3, GRSF1, PSMC5,
POFUT1, SNORD12C, EIF4E, RAB5A, BTF3, IFT52, UTP14C, NDUFC2-KCTD14, RRM2, TXNDC11, BORCS8, MIR4734, PSMD12, YES1, SIN3B, MYLK-AS1, PROC, PRDX3, PPCDC, FN3KRP, SYPL1, FBXO9, SGTA, TMEM259, COX19,
SNORA17B, HBS1L, XPA, UQCC2, TRAPPC2B, MRPS24, E4F1, ZNF839, MIR3175, PIP4K2C, VMA12, PCNP, RAB3GAP1, BAG2, ASB1, CCNL2, AP1S3, LOC100505549, ARAF, ORC3, ZNF747, HIRIP3, KNOP1, MIR17, RBM28,
JADE2, ATL1, NDUFA5, LLPH, DSN1, TPT1, SRRM1, MIR760, MRPL55, SERF2-C15ORF63, ZIM2, RANBP10, XKR9, MTPAP, MKKS, TMEM179B, H2BC7, SNAP25, SIVA1, SUGP1, CEBPB, POLRMT, NDUFB8, H2AC17, BDH1,
KDM1A, TACO1, NSFL1C, OAZ3, UBR3, CHPF2, CLCN7, SLC3A2, SERP1, EIF3L, AKAP9, ECSIT, RAD54L, BIRC6, BAZ2B, ZNF329, QRSL1, PRKCSH, TEFM, CAPZA1, WIPF2, ZNRF2, NOP56, MORF4L1, TATDN1,
KRCC1, PAK2, NFAT5, RPS28, C2CD3, EIF4H, TFIP11, EHD3, ITFG2, LAMB2, SHOC2, COA5, UBAC2, GCSH, HTRA2, ACOX1, LOC100133315, PMS2, RNPEP, ZNF146, NGRN, NFATC3, COX11, ZNF770, SURF6,
PRMT1, RNF114, FIZ1, ZSCAN32, UBR5, APBB1, CHGB, TRUB2, MESD, MRPL58, IFT46, POLR3D, MAP4K5, CEP20, NHLRC1, HEPACAM, RAB7A, TPRN, ZSWIM8, NCOA3, PCNT, SUB1, ETFB, ZNF441, FKBP1A,
POLK, EMC9, PPP1R21, CMTR2, PSMD1, PPP6R2, DDX51, ZNF91, DICER1, IBA57, PIGB, TINF2, MRPL15, PDCD5, CPEB4, ZNF74, MAP2K5, POLR1A, LAMP1, DDAH2, PIH1D2, PGC, FGA, HNRNPF, SLMAP,
LYZ, SLC5A9, AP3D1, KLHL28, MRPL51, SGMS1, HSD17B12, WDR25, CFAP97D1, RMRP, TOP2A, MTA3, GPKOW, TBCA, HADHA, GPATCH1, MED31, FAIM, RBX1, PEX3, KIDINS220, PFN1, FAM32A, PPP1CB, HNRNPA1L2,
CACYBP, DCTN5, SNORD1C, AAGAB, FPGT-TNNI3K, FGD6, RING1, MAP3K4, ZBED1, GDPD5, BORCS7, RAD17, ZNF791, PABPN1, ACOT8, MIR4523, SLC35G2, TIMM17A, CIAO2A, LMNB1, TIMCC, PNPLA6, GGA2, CNNM3, RALA,
VPS41, LYRM7, CRAMP1, ZNF318, LOC344967, CFAP126, PSMA4, PSMC4, SLC7A6OS, EZR, KYAT1, FLII, RAD23B, GET3, VDAC2, KIAA0319L, UBA3, MIR1181, PDXDC1, AP1B1, HOMEZ, PGRMC2, ATXN7L1, ZKSCAN3, ZNF180,
EXOC3L4, UBALD2, NDUFS5, PEDS1-UBE2V1, EIF2S3, ZNF566, RMP64, ZNF738, TIMM21, MRPL3, PDHB, MIR483, ZNF572, CTNND1, RPS20, CHST14, SLC61A1, AEN, PSMC1, NRBP1, ATF6B, ZDHHC6, FAM177A1, NDUFA7, TMEM245,
NEMF, U2AF2, TJAP1, ALDH7A1, ZNF25, QPCTL, RNASEH2B, ST20-AS1, SAPCD2, LRCH3, CCDC107, SLC39A1, PWP1, PSAT1, NOB1, NOC2L, USP4, RPS14, MRPL40, AK9, UBE2W, NUDT5, PDPK1, ESS2, CARD8-AS1,
RNPS1, ELOVL5, SMG7-AS1, POLR1C, ACBD5, DHX9, FKBP2, DOP1A, MRTO4, TTI1, ZMYM6, OGFOD3, CIMIP5, RNF146, GYS1, EEF1E1-BLOC1S5, MCMBP, USP34, SPRY4, HUS1, TGS1, RPL22L1, IGF2BP1, PSMA7, DCTN6,
NUP107, OIP5-AS1, SLC39A14, ZNF776, GATAD1, FAF1, MCTS2, MRFAP1L1, MAPKAP1, PCYT2, VAPA, JADE1, RAB11FIP2, TAF4, UGT2A3, GSPT1, BLZF1, C19orf47, C6orf120, YIPF2, RBM10, VTI1B, RAB6A, SNORA16A, ING5,
MRPL50, RPN2, SBF2, MRPS18A, SNORD105, PPAT, NDUFAF3, ZC3H6, UNK, RSL1D1, SYT8, DOCK7, TRIAP1, MORC4, PPIL6, ZMYND11, DCP1B, LOC728730, PICALM, NDUFV3, PPA2, MSL2, EPS15, WDR75, KCTD2,
MIR4784, AKAP8L, ACSF2, ORC1, ANKHD1, ANKRD39, CUEDC2, CTNS, CNBP, SHC1, ZSCAN9, RBM15, MYO9B, ZFP91-CNTF, IDH3B, DDX23, SNRPD2, USP40, SAP30, MRPL23-AS1, CEP57, PSCA, EVI5L, TTC19, BAZ1B,
NSL1, BCCIP, ATG4D, SENP1, FMC1, ZFC3H1, CCNT1, RNF213, PBDC1, LYPLAL1, TAF2, KDM5A, FHIP1B, LOC100507462, MED22, C17orf100, GK5, RAE1, HINT2, GATAD2B, DENND1A, ZNF195, UBTD1, TOB1, XXYLT1,
TBP, CPSF4, TTC38, RPGRIP1L, HAT1, SELENOT, CEBPD, NFYB, PEX11B, PABPC1L, FAM162A, GFER, ZNF268, KLHL36, SERPINA5, MIR1470, UBN1, FUBP1, FASN, LOC100288069, SNORD27, SNORD34, SNAPC3, SBNO2, TMEM86B,
AGPS, MIR4466, TAF9B, ATAD2, CYREN, DOLK, NUDT16, TMX1, ESD, SLC25A11, PSMG1, ZNF821, BATF2, SIRT6, TFAP4, PRKAA1, FTO, SHPRH, TSLIG2, RPL41, LPXN, ATP5PB, TSN, UTP20, CLYBL,
PRXL2B, SERINC4, PCGF1, PIERCE1, ITPA, KNL1, UBXN2B, ATP2A2, MCM7, ISY1, PTPN4, USP21, GLA, CRADD, TMEM116, USP11, SYMPK, LSM10, PRKAA2, ERH, TTF2, RAB10, PEPD, FBXL19-AS1, USO1,
RFX7, UBE2N, ZBTB41, NEAT1, GABPB1, DET1, RMI2, CDC73, COX16, LOC100505715, SLC35A2, BLTP3A, ENTR1, GNG10, ADK, H2BC9, PUF60, AUNIP, PEX10, TBC1D22B, DESI1, RASA1, GRK2, PICK1, ZFP30,
BBS10, ERCC6L2-AS1, ZFR, EME2, MRPL46, LRP3, MPV17, SNRPC, CCDC137, PIAS2, FGF19, DDX3X, UVRAG, HNRNPLL, SCML1, ATR, DNAJC4, TMEM170A, TSPAN3, HOXA4, SAR1B, SREK1, FANCM, MIR301B, TJP1,
HAUS2, NUP210, MPC1, COMMD1, NOTUM, CCDC28A, NDUFA13, PARP2, PPP1R8, MIR33B, HNRNPAB, ZNF655, HMGCR, GGA1, SFT2D3, TARS2, CDKN2D, ZNF787, GALNS, CERT1, EIF3B, UQCRH, AAR2, PLS3, MYL6B,
RPS6KB1, TNRC6B, GPBP1, SLC35E3, ZNF317, FAM86HP, SAE1, SREBF2, AUP1, PM20D2, ZNF638, TCEAL4, WDR26, LOC100630918, ZBTB40, LOC145783, KRR1, RAD18, RSAD1, CFAP68, RPL35, PGM2, AEBP2, MYSM1, TRDMT1,
RPL12, SP1, MOB4, HULC, PRPF8, RPL17, POLR2L, EPB41L4A-AS1, MIR3917, SIRT5, ZNF341, BCAS2, HNRNPH1, ZNF585A, MAPK14, INTS1, ZNF565, NCOA6, CCDC180, TRMT61B, TGFBRAP1, NISCH, RAB9A, AAA1, TMEM216,
AASDH, DHPS, LURAP1L, ERI2, AKR1B1, LRRIQ3, DLG2, CSE1L, CCNA2, DGAT1, ARID4A, PSMD4, ZNF793, ZNF426, UQCRC1, NDUFB1, NIT1, EPHX2, VCPKMT, EDF1, TMEM138, XRRA1, POLR2D, SPIN1, SLC7A5P2,
SCAF8, STYX, RPL14, PRADC1, EXOSC8, TMEM80, TMEM222, WDR18, RSPH4A, PVALEF, PGBD1, MAP1LC3B, PKD2, KIF20B, STXBP3, ZBTB20, KIF2C, CPSF3, VPS9D1, CPSF4L, TMEM134, MAPK1, RNF138P1, EIF1AD, CENATAC,
MIR3189, ADM, PRDM10-DT, WDR44, IVD, ARL6IP1, NSMCE1, SNRNP27, RPS8, CHSY1, NOP53, PKNOX1, NECAP1, KCTD10, RAB2B, RITA1, DDX39A, YWHAE, HNRNPA0, CFD, MOGS, SDHB, LOC100507194, MCC, PRELID2,
CLPB, CNOT1, AAMP, AVPI1, HS2ST1, RNASEH1, FOXK2, MIR718, UBXN7, EIF4B, GALT, ZBTB48, SNHG29, PCNX4, DHX33, RAPGEF6, KLHL21, GTF2B, CSNK1A1, DYNC1LI2, TXNRD2, TMEM214, SLC11A2, LOC391322, CNNM2,
CYB5R3, CIRBP-AS1, MSI2, BROX, MRPL19, AIP, ADAP2, UQCRB, COA7, RPS26, KCTD20, DCAF6, FBXO31, PIGS, SENP7, TUBB4B, ZNF625-ZNF20, SZRD1, RPS6, ZC3H4, FNIP2, TCP11L1, RSPH3, UBFD1, SUCLG1,
STK11IP, TUFM, H2BC13, MAPK7, ALS2, LOC100288846, ZNF267, FNTB, CENPT, NUP133, IDNK, STX16-NPEPL1, MYO1H, ANKRD17, PBLD, DYNLL2, AP3M1, PPTC7, BABAM1, UBE4B, MIR4521, MIEF1, SMOC1, ATP5MC2, SARS2,
TPGS1, DTL, TMEM234, TLE6, NOMO1, DGKD, USH1C, SNORD12B, IP6K1, LRRC41, PFDN2, ZNF708, SLC6A11, SLC52A2, RPL35A, ATXN1, UBE2Q2P1, EAF1, SECISBP2L, ZNF214, ZNF223, GPR176, QTRT2, SDF2, CABLES2,
ZNF264, TSPAN17, AP4M1, HNRNPM, BTRC, GBF1, RAD21-AS1, PRRC1, ARID1B, ZCCHC17, KLHDC10, BRK1, MAZ, DYNC2I1, CHMP6, TMEM183A, SNHG32, GRIPAP1, ZNF79, USP53, GEMIN8P4, EP300, NR2C2, C9orf43, GPX3,
FKBP1A-SDCBP2, ZNF786, ZMAT2, ZC3H12A, WARS2, E2F1, SNORD43, C18orf54, PUS7, MIR933, WDFY2, LOC100505658, MRPL47, KRABD4, KPNA5, SPNS1, TRMT1, FAM117B, RPSA, EEF2KMT, ASH1L, FTL, IKZF5, PPP1R7, UBXN4,
OGT, GUCD1, BEND3, SPATA4, GTPBP10, PAGR1, MFN2, IGF2R, AGAP1, CBX5, ZNF711, GUSBP11, LGALS3BP, IFT122, BLOC1S5, ZNF512B, THUMPD2, NPLOC4, MRM2, PRPF40A, TMEM220, CANT1, ABCF3, LOC339874, MAN2C1,
TSEN15, INTS10, N4BP2L2, CCDC174, F2, UQCC3, KLHDC2, LOC100506713, ITCH, TRA2A, EIF5, WTAP, LRTOMT, RIDA, PSMD7, ZC3H15, TXNDC12, TMEM68, TOP1, LOC100131691, JRK, MED6, RNASEK-C17orf49, ATP6V1G1, FANCA,
NELFCD, SURF1, MIR564, PTCD1, PAF1, ZNF417, LRRC8A, ZNF714, RBM8A, SUV39H2, DDA1, SRA1, RNF214, ALKBH4, FAM204A, PIAS3, LEPROT, PLEKHA7, NUP35, RNASET2, CSTF2, ATPSCKMT, CELF1, NUP188, GOSR1,
F7, MBD2, NCAPD3, YEATS4, ATF7IP, NIFK, GDF15, SAFB, KAT5, UGDH, U2AF1, AQR, RNF181, ABL2, PEX1, MINDY2, UBE2J1, PSMB6, TMBIM4, UBE3D, DNAAF5, TOMM40, CEP350, HNRNPR, TNRC18,
BUB1B, PDHX, RNF167, TOPORS, MCFD2, P2RX4, IFT20, CHCHD7, KLLN, ARHGEF12, RPP38-DT, SF3B4, NGDN, PRELID1, MTTP, RPL37, CCDC142, DUSP1, CD4, FASTKD2, SDF4, AUH, MAP3K11, VAMP5, MTF1,
CSTF3, PREPL, METTL21A, F11, XYLT2, CALM1, CNNM4, KIAA1143, H4C1, EIF4A3, MEX3C, CD63, ZEB1, NRAS, ZNF442, TSC2, TIGD1, PRXL2A, ATE1, MRPL33, NUP93, SMG8, SMURF2, ATMIN, PGAM1,
POLDIP3, EIF5A, PIK3C2A, NOP16, DCXR, ANKMY2, SON, TRIM33, DVL2, ZNF524, CRYGC, OSTM1, ADNP, UBE2J2, GANC, ZNF784, MPHOSPH6, TMEM126A, GUSB, COG4, QDPR, ZNF143, CDC40, WDR7, MRPL9,
ELP5, POLR1F, FBXO30, XIAP, NOP14, PPP4R3B, ANKRD12, NR1H4, ALMS1, BRD8, HACD1, SNX6, RBM12B, ZHX1-C8orf76, SLC68A1, ERCC2, SLC17A5, MIR200C, MRPL21, PPP1CA, INTS4, ANKRD13D, MBTPS1, PYGL, ZC3H18,
GGCX, TXNDC17, COX10, GMEB2, SYF2, CCDC71, SRSF8, NDRG3, DCAF12, SLC2A4RG, ERMAP, AHSA2P, RMDN1, FTSJ3, TGOLN2, CRTC1, SMC2, EPB41L2, MAN1B1, ERCC4, ADNP2, PLPBP, NOM1, BRCC3, IFNLR1,
FTX, EMC6, LMAN1, SCARNA2, BIRC5, BLOC1S6, NEMP1, CENPM, CDKN1B, KIF22, BZW2, ARMC5, AHCYL1, HDIP1, PCNX1, QSOX2, UCK2, UBE2O, PSMC3, PODNL1, LIN52, DRC4, HNRNPA3, DGLUCY, SCML2,
ATP6V0C, NKIRAS1, LENG8, SHPK, METTL6, GALM, ACOT2, COPS7B, ANKHD1-EIF4EBP3, OXA1L, MIER2, MIR3134, THAP4, BKGD, BBS4, ACTR3, USP14, CNIH4, TYW1, CNTLN, YBX1, MSANTD3, HNRNPH2, TP53I3, NDUFA12,
RALGAPA1, FOXRED1, ZFP90, ZNF212, MASP2, TMEM87A, C1orf198, MIR3928, NFIC, MIR4754, THAP3, G2E3, CREBL2, CNPY2, MTMR10, MIR141, RPS2P32, DCAF15, ZNF77, NAPG, IPO8, NEURL4, PPAN, FASTKD4, NDUFA9,
SGCB, SNORD16, SSU72, NAA25, ZNF777, RCAN1, H3P6, ING3, MIR1538, SNX13, H3C6, KIAA0586, BPIFB2, TMEM91, XTBD1, FDPS, NALF2, RNPC3, ZNF687, VPS25, TMEM126B, ATF2, COPZ1, THOC2, HOXD1,
CYB5D2, ZNF581, LOC440600, DIP2A, SMCR8, PFDN1, RPL9, ZNF276, TUBGCP5, BEX3, PLPP1, FEN1, THAP7-AS1, MKS1, ABCG8, FUNDC2, TAF1, DPY19L4, KDM5D, ANGEL1, FAM89B, TBC1D10B, ZNF280D, TAF1D, TWF2,
SLTM, ERMARD, FUOM, AAK1, SF1, PAAF1, RPS6KA3, KIAA1328, RSRC2, ANP32A, RNF207, HDGFL2, AP2B1, EXOSC10, UBE3C, ASPM, RFXANK, GFM2, SNX16, MMACHC, MPST, ABHD1, SEC22B, SUPT4H1, NAA16,
NUF2, ESCO1, DNAJC22, TMEM39B, MICOS13, TRIM11, MRPL24, VPS29, COPS3, NCOA7, NDUFA6, KLHL18, SPEN, CCT3, ACBD3, LSM14A, DMXL1, TDRD3, SYT4, RPN1, YIF1A, SNHG1, PSKH1, DAAM1, USF2,
HIGD2A, RBM4B, SLC25A3, ZNF175, TMSB4Y, SERINC1, PGGT1B, ZNF90, SNORD68, RANGAP1, LIN7A, UBLCP1, WDFY3-AS2, MIDN, GTF3C2, GPR137, PNISR, RBBP9, BTF3L4, DUSP16, CCDC186, TTC17, PSMB5, PFDN4, TRMT44,
C22orf39, PSMD14, SNORA13, NSMAF, ZFYVE19, NACC1, ITFG1, COX5A, SNORD17, LCLAT1, P4HB, TATDN3, MIR4515, KCTD15, C1D, FOXN2, STK24, TRAPPC8, METAP2, MDH2, SSNA1, RNASEH2A, FIG4, CTIF, ALDH4A1,
SPAG7, METTL8, NELFB, VTRNA1-2, FBXL20, IRAK1, CATSPERG, NUBP1, IK, ANKRD10, ZNF500, RRM1, BAX, SAMM50, ANKRD13A, XRCC5, ZNF724, MIR4707, IMP4, DHX8, COPS2, IGSF23, ZNF444, CCDC83, FERMT1,
MPI, ZNF107, VEGFA, KDM3A, DTD2, UBR1, MTMR1, SCARNA16, C12orf57, EIF2A, BCL2L2, DHX36, PELP1, PIGK, KIF11, MAP2K7, STAMBP, RANBP3, RPPH1, CYLD, PFDN5, MORC3, PET117, NLRX1, TMCO6,
ARNT, TMEM87B, LMNB2, GGPS1, ZNF425, ZC3HC1, SPC25, ELP3, CASP2, BTBD7, ZNF644, CDC37L1, NDUFA11, CGGBP1, SCRN1, SRSF7, PTMA, KDM5B, THG1L, DARS2, ACYP2, KDM7A, EIF2B4, MIR4733, RAB30,
DPF2, USP22, PRKDC, MYDGF, MAP4K3, KDM2B, ATP6V0D1, BPGM, ATG16L2, NDUFS6, PLA2G6, BMPR2, ADGRL1, MXD4, RAB4A, MRPL34, MATR3, SNTB1, CKLF-CMTM1, ANAPC4, CMC4, MSRB1, SNORD110, TADA1, TOE1,
RICTOR, TDP2, H2AC20, GRK4, RPS3, CDC42BPA, IQGAP1, ILF3, EXD3, FSAF1, USP15, SLC9A8, PIGA, TTLL4, NOXA1, XRCC6, LSM14B, MIR191, DEPTOR, TYW1B, PSMB1, RFT1, KYNU, MYC, DVL3,
SEPHS2, TGFB1, MEX3A, DUSP12, EIPR1, HPS4, PRR7, PLSCR1, C11orf58, OCLN, RNF115, UFC1, SLC4A1AP, CHCHD1, HEXD, NR1H3, PON2, TSR1, SF3B6, ZC3H7A, MIR146B, TCEAL1, C3orf38, MEAF6, TXNDC15,
ARHGAP19-SLIT1, PPIA, GRWD1, SNHG4, TARDBP, GMFB, NF1, TRIT1, CASP10, VRK2, YDJC, YY1, RIOK2, PPP1R3F, SRSF11, RBM19, TMEM129, YTHDC1, NUBPL, ZNF710, USP31, POMK, PPM1B, NDUFAB1, MND1,
SERPINA10, SGMS2, ZXDC, ATP5PD, RPS12, NUP88, TRMU, CDNF, ARMH3, GAS5, LOC400548, GFOD1, SDHD, CCNJ, RNF26, DEPDC4, C10orf88, POLR2M, EPM2AIP1, AURKA, HNRNPA1, TMED1, SNORD24, STYXL1, GANAB,
TMX2, ZCCHC4, PPIL3, TGIF2-RAB5IF, MIR4651, ATP6AP1, LOC100499194, MZF1, GNG3, DHX35, ENOSF1, SNORA17A, ELP6, RRP36, KATNIP, ATP6V1B2, TRIM25, ST20, SNAPIN, LSR, EHMT1, BCL2L13, WDR91, PRSS27, METTL23,
TUBGCP3, POLD2, FECH, DPP9, UBR4, HSPA14, MPV17L2, UBE2S, ALG13, GNAL, NFE2L1, GLI1, IBTK, SNHG7, TP53BP2, E2F5, MRPL37, PRPF38A, SARAF, COG2, ZNF326, LEPROTL1, OS9, SFXN5, APOA1,
NKAP, ZNF497, SNORA71E, ZNF513, FAM168A, PSMD13, SERINC3, CDK7, ASB3, ISCU, SCAP, DENND6B, ABCC11, ZRANB3, KANSL2, ABI2, TRAPPC4, SMNDC1, LOC100130950, ZNF274, FABP5, ANAPC7, ARV1, DPAGT1, RPLP0,
ZNF792, FLVCR1-DT, AFP, MLXIPL, VTRNA1-1, IP6K2, PQBP1, PART1, MRPS26, DNAJC30, RPL34, ALKBH8, PCMTD1, MGME1, SNURF, BSCL2, GABARAPL2, TM4SF1, ANKS4B, MRPS5, UNC13D, ARHGEF17, TSLIG3B, USP28, VPS28,
RPL17-C18orf32, GOPC, KDM3B, HGFAC, GEMIN2, ZNF236, ZWILCH, CETN3, RABEP2, PURG, SNORA7A, PNPLA3, SLC25A36, CEP43, ARRDC1-AS1, ZBTB11, TGFB3, NBR2, ZNF569, BDNF-AS, MOB1A, CCM2, CIROZ, CYRIB, LRPAP1,
MIR4519, PDIK1L, DRG2, TMEM256-PLSCR3, SUPT5H, THRAP3, DNAJC2, UBE2M, TOMM6, SLIRP, MAPK6, TADA2B, BMF, PMM2, MBD1, METAP1, NKAPD1, GSTO1, USPL1, CNOT4, MED28, KBTBD4, SNRNP35, CENPO, RAB39B,
RPE, PSMC6, MSANTD2, TPMT, CDC45, LOC148413, TMEM59, CEP68, PER2, RDH14, MRPS9, DAGLA, SNORD32A, CCL20, VPS39, VSNL1, PRR12, ZBTB45, FAM201A, NFE2L2, HIRA, SYT7, NT5C3A, SPG7, ZNF559,
LRSAM1, SLC25A44, ZNF775, TOR1AIP2, RPL36AL, NSMCE4A, CD320, MCM2, ALOXE3, NTPCR, SPACA5, OARD1, SENP6, STAG3L4, DTX3, COPA, FBXO15, NPM1, ATG14, UBE2G1, CYP27A1, N4BP2, ING1, SEC61B, ZMYM2,
UTP11, MOCOS, TSG101, RNF5P1, TFF3, GRPEL1, SLC50A1, RDH11, DUS1L, DHRS4, RAB34, SCAF1, UBR2, SOD1, PRMT6, LTAP1, LARS2, NRF1, BORCS7-ASMT, VBP1, UBE2V2, PCK2, WDFY3, SP4, L3MBTL3,
MIR18A, SLC25A14, RAD21, SRSF5, PRORSD1P, PANK4, H2AC12, LARS1, SKIDA1, MAEA, ZEB1-AS1, SNORD25, CWC22, TRIM23, WDR13, ZMYM5, AHSG, ENGASE, ABCG5, PHF23, EEF2K, IWS1, RABAC1, MARS1, RPUSD4,
APEX1, ESYT2, OSBP, G3BP1, PSMA2, ST7, PPP1R27, LRGUK, FAM219B, SARNP, RPF1, ABHD14A-ACY1, NFKBIL1, NUFIP2, LINC01465, HPF1, SPPL3, GTF2H1, NOL7, SCRN2, CDKL3, PSPC1, AKAP10, SLC44A1, CENPL,
SLC26A1, CAAP1, CANX, MICU2, C16orf46, MIS18BP1, ATAD5, TMX4, DRC8, ARCN1, NME1-NME2, PDF, FNDC3A, RTEL1-TNFRSF6B, SNX5, SNORD50A, LOC100506083, SMARCD1, RTBDN, SETD9, FHIT, ARL6IP5, H3C10, NSUN5, USE1,
HMGB1, SEC23IP, PPP1R15B, UBE3A, METTL2B, CDC42SE2, EPC1, BET1L, C5orf34, RAD23A, SLC25A21, CEBPZ, NMT2, DGCR2, CATSPERD, HSPBP1, LOC728743, APP, SIAH1, WDR48, ALKBH1, AKAP8, SAP30BP, LYRM4, FBXO3,
AKR1B10, MIS18A, DPM1, CDC26, ERICH6, TRIM24, BOLA1, MZT2A, KHDC4, UROC1, SSUH2, IARS1, DHRS4-AS1, ACTR3C, B4GALT7, KRT8, CRK, TRAPPC2L, ATP5MF-PTCD1, GPBP1L1, RBM39, LOC400927, ZNF350, LONP1, SPAG9,
TRAPPC12, CTC1, MIR497HG, MED25, LOC100289230, SKP2, WDR37, LINC00574, ELAVL1, SETDB2, RPL21P28, MED9, SLC39A3, MTMR3, ZNF41, EIF3D, GBA2, PRMT5, TRPC4AP, PPID, CHD2, MIR3939, HSD17B4, ZNF384, FAN1,
CDS2, ZNF649, CENPE, RFC1, CELSR3, RGS5, TOMM40L, INSIG2, LOC256880, CFLAR, BOLA3, PCYT1A, DCPH1, SEPSECS, SFXN1, CPD, CCNK, MORN4, RANBP6, BANP, CENPC, CLPTM1, PYROXD2, APOL4, SELENOH,
CSTF1, GTF3C1, CUEDC1, H3C2, LOC100287944, LOC100499484, ACP1, ATF4, MORC2, RFX3, ZNF584, DOCK4, GLOD4, NDUFAF2, DNMT3B, MIR4442, MRPS21, CBY1, TSPYL1, ZNF133, AHI1-DT, TPX2, ZNF598, SLC35B1, WSB1,
AFG1L, ZNF114, UBE2L3, PRPSAP1, CWC15, PGLS, RPP40, SBDSP1, CCT6A3P, MIMT1, ARIH1, RNF185, COX18, CTCF, SNORD54, PSENEN, ZNRD2, FAM86C1P, EIF2B5, TM2D3, SNORD75, DDX17, TBL3, ZBTB6, PEG3,
ISY1-RAB43, HHEX, HIPK1, VPS16, TIMM22, ANAPC2, METTL25, ZIK1, TCERG1, OCIAD1, CCDC191, FKBPL, SMDT1, RBM4, POLE, RPS29, MTO1, PSMB10, FANCD2, RPL27, CLPP, ATP5PO, PCMTD2, MRPL2, PSMA3-AS1,
CHEK1, ZFP64, NOL11, OGFOD2, RPS27A, MAF1, CUL4A, CYB561A3, VMA22, BCOR, MTCH2, ITGA6, RTN4IP1, CTBP1-DT, RNF123, TMEM223, WARS1, QSER1, TTTY15, DCAF8, TRIM47, PANK1, SCAND1, KIF13A, ZNF165,
PPP4R1L, RPL23, EMC7, ACTG1, EXOSC4, APOB, DNAJC27, AIDA, MGAT2, ZNF189, DNAH7, SNORA14B, ZKSCAN4, SETD4, SRC, LSM1, NT5C, TAF15, JARID2, TOX4, CCDC69, TGDS, SRPRA, GCLC, NCDN,
EEF2, SNORD42B, MST1, GNPTG, ILKAP, ZNF552, CNP, STX8, ARF4, RBIS, LOC100128398, TMEM141, YIPF3, YY1AP1, NDUFAF8, CALR, TERF1, LDAH, DXO, STXBP4, VPS50, FAM220A, RC3H2, TTC23, LAD1,
ATP5ME, MIR4309, ATF7IP2, JAGN1, CUL3, PPP4C, RACGAP1, SOBP, RBM26, ZNF582, CSDE1, NOL9, EXOC4, IPO9, PHC3, CCDC85B, EIF2S2, ZNHIT3, ZFAND3, ZNF285, MIR4767, ABL1, PPP1R12C, BRWD1-AS1, CREB1,
COMMD3-BMI1, EIF1AX, TRIP11, RASA2, RPS13, STRN4, RPS11, TMEM167B, METTL16, NDUFAF1, DSE, SEC11A, ZHX1, SLX4IP, EPM2A, ECE2, AGTRAP, TAOK2, KARS1, WDR6, PEX26, PSMA6, H3C1, RPS2, HSPE1,
PPP2R1A, CRIP1, GMDS, MRTFB, DTX3L, UNG, ZNF768, FERRY3, LRRC28, SASS6, DHODH, RPAIN, XYLB, MAPK1IP1L, SLAIN2, SDE2, MRPL45P2, MIR3684, FEZ2, PTAR1, PREB, ATP8B2, C11orf68, HAUS4, DPF3,
MIR3661, TRNAU1AP, SERAC1, KLHL15, NOPCHAP1, ENPP3, FBF1, KMT2C, OPA1, SUPT16H, SNORD49A, MAGOHB, DDX3Y, CHKB, ZFAS1, PDCD2L, KPNA1, COQ6, CXXC1, MBLAC1, BLCAP, HECTD2, UNC50, PAIP1, TSPAN4,
URGCP-MRPS24, LMBRD1, ALYREF, TNKS, VPS13D, SDHAP3, RBM14-RBM4, MFSD11, WRAP53, ANKAR, PCGF2, XPO1, CLSTN1, TTR, FBXL15, ARPIN, MRPS14, HNRNPH3, SMYD5, COPS7A, STK11, PFKM, AIG1, GALNT4, PIGN,
SYNRG, MCEE, MED12L, APOM, MTERF4, HSPD1, MKRN2, NDC80, SNHG20, DSTYK, WRAP73, CCAR1, WDR77, QARS, PPP3CB, HMGN1, MRPL36, INO80B, NOP58, TSR3, FASTKD5, PTGR1, PHYH, TEKT4P2, NARS1,
SGPP1, DCUN1D1, SORL1, SEC23B, CASC2, TOMM5, YWHAB, NEK11, HMGN2, PSMD8, SNHG5, CARF, SPRED2, IQCH, EXOC6B, KLHL12, BUD23, UPF3A, DNAJC8, PANK2, CDC25B, SUGT1P1, MNX1, LRRC61, SNORD46,
FASTK, RPIA, POLR1H, HIPK3, CCT7, FBXO22, TMEM238, MED24, ENOPH1, LAMA5, ANKRD40, GABPB2, ARHGAP19, RRP15, PSMC2, EIF3E, DCP1A, NCAPD2, MEIS1, WDR62, TSTD2, NIP7, DEDD, AJUBA, UIMC1,
OPN3, SELENOF, ST20-MTHFS, MRPL52, NHLRC2, MBIP, ZNF883, MIR1282, IQUB, TMEM186, NUDT13, RPTOR, ACACA, PABPC4, ZNF507, SCN2B, RABL3, ERBB2, NDUFA2, CSKMT, CPNE1, LOC285847, MLEC, FIP1L1, SLC71A1,
MTCP1, GTF3C3, CCDC6, TSNAXIP1, LRWD1, FGFR1OP2, SKA2, SMC3, SCYL2, RNU4ATAC, CASP4, CHRAC1, RNF8, ZC2HC1C, DNM1L, MARK3, CRYL1, WDR43, GLT8D1, NEU3, KATNB1, APIP, MIR4792, RBM3, ATRX
